Factor: RFX1 (regulatory factor X1) (part 3 of 4)
Species: Homo sapiens
Database: GTRD 20.06
Method: at least one ChIP-seq meta-cluster of the factor in the promoter, -1000 to +100 bp from the transcription start site

Bound genes, continued:
IMPACT, IMPDH2, INAFM1, INCENP, ING1, ING5, INKA2, INO80, INO80B, INO80B-WBP1, INO80E, INPP4B, INPP5A, INPP5B, INPP5D, INPP5F, INPP5K, INPPL1, INSIG1, INSIG2, INTS1, INTS11, INTS12, INTS13, INTS2,
INTS3, INTS4, INTS6, INTS6-AS1, INTS6L, INTS6L-AS1, INTS7, INTS8, INTU, IP6K1, IP6K2, IPO11, IPO13, IPO4, IPO7, IPO8, IPPK, IQANK1, IQCB1, IQCC, IQCE, IQCF3, IQCH, IQCH-AS1, IQCK,
IQCN, IQGAP2, IQSEC1, IQSEC2, IQUB, IRAG1-AS1, IRAK1BP1, IREB2, IRF1, IRF2, IRF2-DT, IRF2BP1, IRF6, IRF7, IRGC, IRS2, IRX3, ISCA1, ISCA2, ISG15, ISG20, ISG20L2, ISL1, ISL1-DT, ISL2,
ISLR2, ISOC1, ISOC2, ISY1, ISY1-RAB43, ITCH, ITFG2, ITFG2-AS1, ITGA1, ITGA11, ITGA3, ITGA7, ITGA9-AS1, ITGAE, ITGAV, ITGB1, ITGB1-DT, ITGB3BP, ITGB5, ITGB7, ITGB8, ITIH4, ITPA, ITPK1, ITPKA,
ITPR1, ITPR1-DT, ITPR3, ITPRID1, ITPRIP, ITSN1, ITSN2, IVD, IVNS1ABP, IWS1, IZUMO1, IZUMO4, JADE2, JAGN1, JAK2, JAKMIP2, JAM2, JAM3, JAML, JKAMP, JMJD1C, JMJD6, JMJD8, JMY, JPH4,
JPT1, JPT2, JPX, JRKL, JSRP1, JTB, JTB-DT, JUN, JUNB, JUND, JUP, KANK1, KANK3, KANSL1L, KANSL3, KARS1, KASH5, KAT14, KAT5, KAT6A, KAT6B, KAT7, KATNA1, KATNAL1, KATNB1,
KATNBL1, KATNIP, KAZALD1, KAZN, KBTBD11-OT1, KBTBD2, KBTBD3, KBTBD4, KBTBD6, KBTBD6-DT, KBTBD7, KC877392.1, KCMF1, KCNAB2, KCNC3, KCNC4, KCND3-AS1, KCNE1, KCNG3, KCNH3, KCNH7-AS1, KCNIP2, KCNIP2-AS1, KCNIP4, KCNJ9,
KCNK1, KCNK12, KCNK16, KCNK18, KCNMA1, KCNN3, KCNN4, KCNQ1OT1, KCNQ2, KCNQ3, KCTD1, KCTD11, KCTD14, KCTD15, KCTD16, KCTD17, KCTD2, KCTD20, KCTD21-AS1, KCTD3, KCTD5, KCTD7, KDELR3, KDF1, KDM1A,
KDM1B, KDM2A, KDM2B, KDM3A, KDM4A, KDM4B, KDM4D, KDM5C, KDM6B, KDM7A, KDM8, KDSR, KEAP1, KGD4, KHDC4, KHDRBS1, KHDRBS3, KHK, KHSRP, KIAA0232, KIAA0319, KIAA0319L, KIAA0753, KIAA0825, KIAA1143,
KIAA1191, KIAA1191P2, KIAA1217, KIAA1549, KIAA1586, KIAA1671, KIAA1958, KIAA2012, KIAA2013, KICS2, KIF11, KIF14, KIF15, KIF16B, KIF17, KIF18A, KIF18B, KIF1B, KIF20A, KIF20B, KIF21A, KIF22, KIF23, KIF23-AS1, KIF27,
KIF2A, KIF2C, KIF3A, KIF3B, KIF6, KIF9, KIFAP3, KIFBP, KIFC2, KIFC3, KIN, KIZ, KLC1, KLF10, KLF13, KLF16, KLF2, KLF2-DT, KLF4, KLF6, KLF7, KLHDC10, KLHDC2, KLHDC3, KLHDC4,
KLHDC8A, KLHDC8B, KLHDC9, KLHL11, KLHL12, KLHL13, KLHL18, KLHL20, KLHL22, KLHL24, KLHL26, KLHL27, KLHL28, KLHL3, KLHL32, KLHL36, KLHL5, KLHL7, KLHL8, KLK8, KLKP1, KLRG1, KMT2A, KMT2B, KMT2D,
KMT2E, KMT5A, KMT5B, KMT5C, KNCN, KNL1, KNOP1, KNTC1, KPNA1, KPNA2, KPNA3, KPNA4, KPNA6, KPNB1, KPNB1-DT, KRABD2, KRABD4, KRABD5, KRCC1, KRIT1, KRR1, KRT18, KRT19, KRT23, KRT8,
KRT80, KRT8P46, KRTAP10-4, KRTAP24-1, KRTAP29-1, KSR2, KTI12, KTN1, KTN1-AS1, KXD1, L1CAM-AS1, L2HGDH, L3HYPDH, L3MBTL2, LACC1, LACTB2-AS1, LAGE3, LAMA4, LAMB1, LAMP1, LAMP2, LAMTOR3, LAMTOR4, LAMTOR5, LAMTOR5-AS1,
LANCL1, LAP3, LARGE1, LARGE1-AS1, LARGE2, LARP1B, LARP4, LARP4B, LARS1, LARS2, LAS1L, LASP1, LAX1, LBHD1, LBR, LCA5, LCA5L, LCEP1, LCLAT1, LCMT1, LCMT1-AS1, LCMT2, LCN15, LCNL1, LCORL,
LCP1, LCP2, LCTL, LDAF1, LDAH, LDB1, LDHA, LDLR, LDLRAD2, LDLRAD3, LDLRAD4, LEKR1, LENG1, LENG8, LENG8-AS1, LENG9, LEO1, LEPROTL1, LERFS, LETM2, LETMD1, LGALS3, LGALS3BP, LGALS8, LGMN,
LGR6, LHPP, LHX5, LHX9, LIAT1, LIG1, LIG3, LIMA1, LIMD1, LIMS2, LIN37, LIN54, LIN7C, LIN9, LINC-PINT, LINC00112, LINC00208, LINC00240, LINC00269, LINC00467, LINC00471, LINC00479, LINC00488, LINC00494, LINC00500,
LINC00539, LINC00540, LINC00543, LINC00574, LINC00589, LINC00607, LINC00616, LINC00632, LINC00635, LINC00665, LINC00691, LINC00838, LINC00863, LINC00869, LINC00877, LINC00885, LINC00886, LINC00901, LINC00908, LINC00910, LINC00954, LINC00957, LINC00970, LINC01012, LINC01066,
LINC01091, LINC01126, LINC01142, LINC01145, LINC01241, LINC01258, LINC01260, LINC01275, LINC01278, LINC01315, LINC01322, LINC01333, LINC01347, LINC01348, LINC01354, LINC01392, LINC01396, LINC01409, LINC01431, LINC01471, LINC01500, LINC01514, LINC01531, LINC01553, LINC01562,
LINC01567, LINC01572, LINC01582, LINC01586, LINC01587, LINC01600, LINC01607, LINC01619, LINC01623, LINC01629, LINC01643, LINC01646, LINC01696, LINC01703, LINC01708, LINC01750, LINC01778, LINC01806, LINC01843, LINC01844, LINC01852, LINC01876, LINC01895, LINC01902, LINC01909,
LINC01953, LINC01970, LINC01973, LINC01999, LINC02002, LINC02018, LINC02026, LINC02029, LINC02040, LINC02052, LINC02059, LINC02101, LINC02166, LINC02171, LINC02181, LINC02221, LINC02226, LINC02265, LINC02288, LINC02363, LINC02439, LINC02453, LINC02481, LINC02482, LINC02498,
LINC02532, LINC02577, LINC02579, LINC02593, LINC02614, LINC02633, LINC02643, LINC02667, LINC02669, LINC02685, LINC02693, LINC02711, LINC02730, LINC02734, LINC02747, LINC02761, LINC02763, LINC02809, LINC02833, LINC02845, LINC02848, LINC02851, LINC02863, LINC02873, LINC02901,
LINC02981, LINC02985, LINC03008, LINC03009, LINC03011, LINC03014, LINC03015, LINC03021, LINC03052, LINC03065, LINC03143, LINC03146, LINC03236, LINGO1, LINS1, LIPA, LIPE, LIPG, LITATS1, LIX1L-AS1, LKAAEAR1, LL0XNC01-250H12.3, LLGL1, LLGL2, LLPH,
LLPH-DT, LMAN2, LMAN2L, LMBR1, LMBR1L, LMBRD1, LMBRD2, LMCD1, LMLN, LMNA, LMNB1, LMNB1-DT, LMNTD1, LMNTD2, LMNTD2-AS1, LMTK3, LNC-LBCS, LNCATV, LNCSRLR, LNCTAM34A, LNP1, LNPK, LOC100128093, LOC100130612, LOC100132659,
LOC100287355, LOC100287808, LOC100419318, LOC100419356, LOC100420119, LOC100422637, LOC100505942, LOC100506235, LOC100507053, LOC100507250, LOC100652758, LOC100996437, LOC101926907, LOC101927259, LOC101927572, LOC101927687, LOC101927702, LOC101927993, LOC101928053, LOC101928087, LOC101928295, LOC101928565, LOC101928893, LOC101929566, LOC101929609,
LOC101929657, LOC102606466, LOC102723670, LOC102723831, LOC102724023, LOC102724479, LOC105274304, LOC105369187, LOC105369558, LOC105369728, LOC105370103, LOC105370777, LOC105370921, LOC105371062, LOC105371129, LOC105371200, LOC105371430, LOC105371597, LOC105372143, LOC105372253, LOC105372435, LOC105372480, LOC105372705, LOC105372710, LOC105373346,
LOC105373496, LOC105373757, LOC105374042, LOC105374593, LOC105375341, LOC105375448, LOC105376060, LOC105376350, LOC105377329, LOC105379109, LOC107984948, LOC107985579, LOC107986277, LOC107986453, LOC122526780, LOC124900192, LOC124900193, LOC124900268, LOC124900275, LOC124900339, LOC124900372, LOC124900430, LOC124900562, LOC124901122, LOC124901355,
LOC124901405, LOC124902108, LOC124902280, LOC124902333, LOC124902453, LOC124902537, LOC124903031, LOC124903629, LOC124903670, LOC124903852, LOC124904048, LOC124904154, LOC124904631, LOC124904695, LOC124904701, LOC124904795, LOC124904802, LOC124904890, LOC124904917, LOC124906712, LOC124906892, LOC124907725, LOC124909376, LOC127814295, LOC284788,
LOC390332, LOC401703, LOC791091, LOC93429, LOH12CR2, LONP1, LONP2, LONRF3, LOXL1-AS1, LOXL3, LPCAT1, LPCAT3, LPCAT4, LPIN2, LPIN3, LPXN, LRBA, LRCH3, LRCH4, LRFN4, LRG1, LRGUK, LRIF1, LRIG1, LRIG2,
LRIG2-DT, LRP1, LRP10, LRP11, LRP12, LRP2BP, LRP3, LRP4-AS1, LRP6, LRPAP1, LRPPRC, LRRC10B, LRRC20, LRRC23, LRRC27, LRRC28, LRRC34, LRRC36, LRRC37A11P, LRRC37A15P, LRRC37A5P, LRRC37A7P, LRRC40, LRRC41, LRRC43,
LRRC46, LRRC47, LRRC49, LRRC51, LRRC52-AS1, LRRC56, LRRC57, LRRC58, LRRC59, LRRC61, LRRC63, LRRC7, LRRC70, LRRC71, LRRC74A, LRRC74B, LRRC75B, LRRC77P, LRRC78P, LRRC8D, LRRC8E, LRRC9, LRRFIP2, LRRIQ1, LRRIQ3,
LRWD1, LSG1, LSM10, LSM11, LSM14B, LSM2, LSM4, LSM5, LSM6, LSM7, LSM8, LSR, LTA4H, LTBP3, LTBP4, LTV1, LUC7L2, LUCAT1, LUZP1, LY6G5C, LY75, LY75-CD302, LYAR, LYPD3, LYPD5,
LYPD6, LYPD6B, LYPLA1, LYPLA2, LYPLAL1, LYPLAL1-DT, LYRM1, LYRM2, LYRM4, LYRM7, LYRM9, LYSMD1, LYST, LYVE1, LZTFL1, LZTR1, M6PR, MACC1-AS1, MACF1, MACIR, MACO1, MACROD1, MACROD2, MAD2L1, MAD2L1BP,
MADD, MADD-AS1, MAEA, MAF1, MAFA, MAFG, MAFK, MAFTRR, MAGEA12, MAGEH1, MAGI1, MAGI3, MAGIX, MAGOH, MAGOH-DT, MAGT1, MAIP1, MAK, MAK16, MAL2, MALAT1, MALSU1, MAMDC2-AS1, MAML3, MAN1B1,
MAN1B1-DT, MAN2A1, MAN2A2, MAN2C1, MANBAL, MANF, MAOA, MAP1A, MAP1LC3B, MAP2, MAP2K2, MAP2K3, MAP2K4, MAP2K7, MAP3K1, MAP3K10, MAP3K11, MAP3K12, MAP3K13, MAP3K14, MAP3K19, MAP3K3, MAP3K4-AS1, MAP3K5, MAP3K5-AS1,
MAP3K6, MAP3K7, MAP3K9, MAP3K9-DT, MAP4, MAP4K3, MAP4K5, MAP7, MAP7D1, MAP7D3, MAP9, MAPDA, MAPK10, MAPK10-AS1, MAPK14, MAPK15, MAPK1IP1L, MAPK6, MAPK6-DT, MAPK7, MAPK8IP3, MAPKAP1, MAPKAPK3, MAPKAPK5, MAPKAPK5-AS1,
MAPKBP1, MAPRE2, MAPRE3, MARCHF10, MARCHF10-DT, MARCHF2, MARCHF3, MARCHF5, MARCHF6, MARCHF6-DT, MARCHF7, MARCHF8, MARK3, MARS1, MARVELD2, MASCRNA, MASP1, MAST1, MASTL, MAT2B, MATCAP1, MATCAP2, MAVS, MAX, MAZ,
MBD1, MBD2, MBD3, MBD4, MBD6, MBLAC2, MBNL3, MBOAT4, MBTPS1, MBTPS2, MC3R, MCAT, MCC, MCCC1, MCCC2, MCF2L, MCFD2, MCM3AP, MCM7, MCM8, MCM8-AS1, MCM9, MCMBP, MCOLN1, MCOLN3,
MCRIP2, MCRS1, MCTP2, MCTS1, MCTS2, MCUR1, MDC1, MDFI, MDGA1, MDH1, MDH1B, MDH2, MDM2, MDM4, MDN1, MDP1, ME2, ME3, MEA1, MEAF6, MEAK7, MECOM, MECR, MED1, MED11,
MED12, MED13, MED14, MED15, MED18, MED19, MED21, MED22, MED24, MED25, MED26, MED29, MED31, MED6, MED7, MED8, MED9, MEF2C, MEF2D, MEGF6, MEGF8, MEIG1, MEIOC, MEIS1, MELK,
MELTF-AS1, MEN1, MEPCE, MESD, MEST, METAP1D, METAP2, Metazoa_SRP, METRN, METTL1, METTL15, METTL16, METTL17, METTL21A, METTL22, METTL23, METTL25, METTL25B, METTL26, METTL2A, METTL2B, METTL4, METTL6, METTL8, MEX3C,
MFAP1, MFAP3, MFN1, MFSD11, MFSD6, MFSD8, MGAT1, MGAT2, MGAT4A, MGAT4B, MGMT, MGRN1, MGST3, MIA2, MIA2-AS1, MIA3, MIAT, MIB1, MIB2, MICA, MICAL3, MICB, MICOS10, MICOS10-DT, MICOS13,
MICU1, MICU2, MID1IP1, MIDN, MIEF1, MIEF2, MIER1, MIF, MIF4GD, MIGA1, MIIP, MILIP, MIMS1, MIMT1, MINCR, MINDY1, MINDY2, MINDY2-DT, MINDY3, MINDY4, MINK1, MINPP1, MIPEP, MIPEPP3, MIR100HG,
MIR1289-1, MIR132, MIR153-1, MIR191, MIR1915, MIR1915HG, MIR194-2HG, MIR200C, MIR200CHG, MIR2113HG, MIR219A1, MIR22HG, MIR25, MIR301A, MIR3124, MIR3143, MIR3151, MIR3178, MIR3180-5, MIR3188, MIR3189, MIR3193, MIR3199-2, MIR325HG, MIR3613,
MIR3646, MIR3660, MIR3664, MIR378D2HG, MIR378H, MIR3913-1, MIR4259, MIR4291, MIR4322, MIR4324, MIR4434, MIR4449, MIR4453HG, MIR4458HG, MIR4472-2, MIR4479, MIR4482, MIR4488, MIR4512, MIR4515, MIR4519, MIR4520-2, MIR4521, MIR4522, MIR4536-2,
MIR454, MIR4645, MIR4664, MIR4675, MIR4692, MIR4727, MIR4754, MIR4757, MIR4783, MIR4999, MIR5087, MIR5091, MIR5188, MIR548AL, MIR548AW, MIR551A, MIR5582, MIR5588, MIR5696, MIR6077, MIR6080, MIR635, MIR638, MIR642B, MIR6508,
MIR6718, MIR6781, MIR6790, MIR6853, MIR6856, MIR759, MIR762HG, MIR8079, MIR9-1HG, MIR9-3HG, MIR93, MIR942, MIRLET7IHG, MIS12, MIS18A, MIS18BP1, MISFA, MISP, MITF, MKNK2, MKRN1, MKRN2, MKRN2OS, MKS1, MLC1,
MLEC, MLF1, MLF1-DT, MLF2, MLH1, MLH3, MLKL, MLLT1, MLLT10, MLST8, MLX, MMAB, MMACHC, MMADHC, MME, MMP15, MMP16, MMP25, MMS19, MMS22L, MNAT1, MNMIP1, MNS1, MNT, MOB1A,
MOB3A, MOCS3, MOGAT3, MOGS, MOK, MON1A, MON1B, MORC2, MORC3, MORF4L1, MORF4L2, MORN1, MORN2, MORN3, MORN4, MORN5, MOSPD1, MOSPD2, MPC1, MPC2, MPG, MPHOSPH9, MPI, MPIG6B, MPLKIP,
MPND, MPP2, MPP7, MPPE1, MPV17, MPV17L2, MPZL3, MRFAP1, MRFAP1L1, MRFAP1L2, MRI1, MRLN, MRM1, MRM2, MRNIP, MRNIP-DT, MRPL1, MRPL10, MRPL13, MRPL16, MRPL17, MRPL18, MRPL20, MRPL20-AS1, MRPL21,
MRPL22, MRPL24, MRPL27, MRPL33, MRPL34, MRPL35, MRPL36, MRPL37, MRPL38, MRPL39, MRPL40, MRPL41, MRPL42, MRPL43, MRPL44, MRPL45, MRPL47, MRPL49, MRPL52, MRPL53, MRPL54, MRPL55, MRPL57, MRPL9, MRPS10,
MRPS12, MRPS15, MRPS16, MRPS17, MRPS18A, MRPS18B, MRPS18C, MRPS2, MRPS21, MRPS22, MRPS23, MRPS24, MRPS25, MRPS27, MRPS28, MRPS30, MRPS30-DT, MRPS31, MRPS31P5, MRPS33, MRPS35, MRPS7, MRPS9, MRRF, MRS2,
MRTFA, MRTFB, MRTO4, MS4A18, MS4A4E, MS4A8, MSANTD1, MSANTD4, MSH2, MSH5, MSH5-SAPCD1, MSH6, MSI1, MSL1, MSL2, MSL3, MSMO1, MSMP, MSRB1, MSRB2, MST1, MST1L, MST1R, MSTO1, MSX2,
MT1A, MT1M, MT1X, MT2A, MTAP, MTARC2, MTBP, MTCH1, MTCP1, MTDH, MTERF1, MTERF2, MTERF3, MTERF4, MTF1, MTFR1, MTFR2, MTG2, MTHFD2, MTHFD2L, MTHFR, MTHFSD, MTIF2, MTIF3, MTLN,
MTM1, MTMR10, MTMR11, MTMR12, MTMR2, MTMR9, MTMR9LP, MTNAP1, MTND1P34, MTND2P40, MTND5P41, MTOR, MTPAP, MTPN, MTR, MTRES1, MTREX, MTRF1, MTRFR, MTRR, MTTP, MTUS1, MTUS2, MTX1, MTX2,
MTX3, MUC12, MUC13, MUC3A, MUL1, MUS81, MUTYH, MVB12A, MVK, MVP, MXD1, MXD3, MXD4, MYADM, MYB, MYBBP1A, MYBPC1, MYC, MYCBP, MYCL, MYG1, MYH10, MYH15, MYH16, MYH9,
MYH9-DT, MYL11, MYL12A, MYL12B, MYL5, MYLIP, MYNN, MYO10, MYO15A, MYO15B, MYO18A, MYO19, MYO1C, MYO1E, MYO5B, MYO6, MYO7A, MYO9A, MYO9B, MYOF, MYOM1, MYOM3, MYPOP, MYSM1, MYT1L,
MZF1, MZT2A, MZT2B, N4BP2L2, NAA10, NAA15, NAA16, NAA20, NAA25, NAA30, NAA35, NAA38, NAA40, NAA50, NAA60, NAA80, NAB1, NABP1, NABP2, NACA, NACAD, NAE1, NAF1, NAGA, NAGK,
NAGLU, NAGPA, NAGS, NAMPT, NANP, NANS, NAP1L1, NAP1L6P, NAPA, NAPG, NAPSB, NARF, NARF-AS2, NARS1, NARS2, NASP, NAT14, NAT9, NAV2, NAV2-AS5, NAXD, NBAS, NBEAL1, NBN, NBPF1,
NBPF15, NBPF25P, NBPF3, NBPF9, NBR1, NBR2, NCALD, NCAPD3, NCAPG, NCAPG2, NCBP2, NCBP3, NCDN, NCEH1, NCKAP5-AS2, NCKAP5L, NCOA2, NCOA3, NCOA4, NCOA5, NCOA6, NCOA7, NCOR1, NCOR2, NCR3LG1,
NCSTN, NDC80, NDFIP1, NDRG1, NDRG4, NDST3, NDUFA11, NDUFA12, NDUFA2, NDUFA3, NDUFA5, NDUFA6, NDUFA6-DT, NDUFA8, NDUFAB1, NDUFAF1, NDUFAF2, NDUFAF3, NDUFAF5, NDUFAF6, NDUFAF7, NDUFB1, NDUFB11, NDUFB3, NDUFB5,
NDUFB6, NDUFB7, NDUFB8, NDUFB9, NDUFC1, NDUFC2, NDUFC2-KCTD14, NDUFS2, NDUFS3, NDUFS4, NDUFS5, NDUFV1, NDUFV1-DT, NDUFV2, NDUFV3, NEAT1, NECAB2, NECAP1, NECTIN1-AS1, NECTIN2, NEDD1, NEDD4L, NEDD8, NEDD8-MDP1, NEDD9,
NEGR1, NEIL1, NEK10, NEK11, NEK2, NEK2-DT, NEK4, NELFA, NELFB, NELFCD, NELFE, NEMP1, NENF, NENFP3, NEPRO-AS1, NET1, NETO2, NEU1, NEURL1, NEURL2, NEURL4, NF2, NFATC2, NFATC2IP, NFATC4,
NFE2L1, NFE2L1-DT, NFE2L2, NFIA, NFIB, NFIC, NFIX, NFKBIA, NFKBIB, NFX1, NFYA, NFYC, NGDN, NGLY1, NGRN, NHEJ1, NHERF1, NHERF2, NHP2, NHS, NIBAN3, NICN1, NICOL1, NIFK, NIFK-AS1,
NIM1K, NIN, NINJ1, NINJ2, NIP7, NIPAL1, NIPSNAP2, NIPSNAP3B, NIT1, NKAIN1, NKAIN4, NKAP, NKAPD1, NKAPP1, NKIRAS1, NKIRAS2, NKRF, NKTR, NKX2-1, NLGN2, NLK, NLN, NLRC5, NLRP1, NLRP14,
NLRP2, NLRP6, NLRX1, NMD3, NME1, NME1-NME2, NME2, NME4, NME5, NME7, NME9, NMI, NMNAT3, NMRAL1, NMRK1, NNMT, NNT, NOA1, NOAZFP, NOB1, NOC2L, NOC3L, NOCT, NOG, NOL10,
NOL4, NOL4L, NOL6, NOL7, NOL8, NOL9, NONO, NOP10, NOP16, NOP2, NOP53, NOP56, NOP9, NOPCHAP1, NOS1AP, NOS3, NOSIP, NOVA1, NOVA1-DT, NOX5, NOXA1, NPAS1, NPAT, NPC1, NPC1L1,
NPC2, NPDC1, NPFFR1, NPHP1, NPHP3, NPHP3-ACAD11, NPHP3-AS1, NPHS1, NPL, NPM2, NPNT, NPRL2, NPRL3, NPTN, NPW, NQO1, NQO1-DT, NQO2, NQO2-AS1, NR1H2, NR1H3, NR2C2, NR2F1, NR2F1-AS1, NR2F2,
NR3C2, NR4A1, NR4A2, NRAS, NRAV, NRBP1, NRDC, NRDE2, NRF1, NRG1-IT1, NRL, NRP2, NRSN2, NRSN2-AS1, NRXN2, NRXN3-AS2, NSA2, NSD3, NSDHL, NSFL1C, NSL1, NSMCE1, NSMCE1-DT, NSMCE3, NSMF,
NSRP1, NSUN3, NSUN4, NSUN5, NSUN6, NSUN7, NT5C, NT5C2, NT5C3A, NTF3, NTPCR, NUAK2, NUB1, NUBP2, NUBPL, NUCB1, NUCB2, NUCKS1, NUCLEOLIN, NUDC, NUDCD1, NUDCD2, NUDCD3, NUDT1, NUDT16,
NUDT16-DT, NUDT16L1, NUDT16L2P, NUDT2, NUDT22, NUDT3, NUDT8, NUDT9, NUF2, NUFIP1, NUFIP2, NUMA1, NUMBL, NUP107, NUP133, NUP153, NUP155, NUP160, NUP205, NUP214, NUP37, NUP42, NUP50, NUP50-DT, NUP54,
NUP58, NUP62CL, NUP88, NUP93, NUP98, NUS1, NUSAP1, NUTF2, NUTM1, NUTM2A-AS1, NUTM2B-AS1, NXF1, NXPE3, NXPH4, NXT1, NXT2, NYAP1, OARD1, OAS1, OAZ1, OAZ2, OAZ3, OBI1, OCEL1, OCIAD1,
OCIAD2, OCLN, ODAD1, ODAD3, ODAD4, ODC1, ODF1, ODF2, ODF2L, ODR4, OFD1, OGA, OGDHL, OGFOD2, OGG1, OGT, OIP5, OIP5-AS1, OLA1, OLMALINC, OMA1, OMP, OOEP, OPA1, OPRL1,
OR2F1, OR7C1, OR7E47P, OR8Q1P, ORAI1, ORAI2, ORAI3, ORC2, ORC3, ORC6, ORMDL1, ORMDL2, OS9, OSBP2, OSBPL10, OSBPL10-AS1, OSBPL11, OSBPL1A, OSBPL3, OSBPL7, OSBPL8, OSCAR, OSCP1, OSGEP, OSGIN2,
OSR2, OSTC, OSTF1, OSTM1, OTOA, OTUB1, OTUB2, OTUD3, OTUD4, OTUD5, OTUD6B, OTUD6B-AS1, OTUD7B, OTULIN, OTULIN-DT, OTX1, OVCA2, OVOL1-AS1, OXA1L, OXA1L-DT, OXNAD1, OXR1, OXSM, P2RX6, P2RX7,
P2RY2, P3H1, P3H2, P3H3, P4HA1, P4HB, P4HTM, PAAF1, PABIR1, PABIR2, PABIR3, PABPC1, PABPN1, PACRG, PACRGL, PACSIN1, PACSIN2, PADI4, PAF1, PAICS, PAIP1, PAIP2, PAIP2B, PAK1, PAK1IP1,
PAK4, PAK6-AS1, PALLD, PALM3, PAM16, PAN3, PANK1, PANK2, PANK3, PANK4, PANO1, PAPLN, PAPOLA, PAPOLG, PAPSS1, PAQR8, PARAIL, PARD6A, PARD6G-AS1, PARG, PARGP1, PARK7, PARL, PARP10, PARP16,
PARP3, PARP6, PARP8, PARP9, PARPBP, PARS2, PARVB, PARVG, PASK, PATL1, PATL1-DT, PATL2, PAWR, PAWRP1, PAX5, PAX9, PAXBP1, PBK, PBLD, PBX2, PBX4, PC, PCAT7, PCBD1, PCBP1,
PCBP1-AS1, PCBP2, PCCA, PCCB, PCDH1, PCDH15, PCDHAC2, PCDHB1, PCDHGC4, PCED1B, PCF11, PCGF1, PCGF2, PCGF3, PCID2, PCLAF, PCM1, PCMTD1, PCNA, PCNP, PCNT, PCNX2, PCNX3, PCNX4, PCNX4-DT,
PCOLCE, PCOLCE-AS1, PCSK1N, PCSK4, PCSK9, PCTP, PCYT1A, PCYT1B, PDAP1, PDCD10, PDCD11, PDCD2, PDCD2L, PDCD4, PDCD6, PDCD6IP, PDCD7, PDCL3, PDE11A, PDE4A, PDE4D, PDE4DIP, PDE6D, PDE7A, PDE7B,
PDE8A, PDE8B, PDHA1, PDHX, PDIA4, PDK1, PDK2, PDK3, PDLIM7, PDP1, PDP2, PDPK1, PDPR, PDS5B, PDSS1, PDSS2, PDXDC1, PDXK, PDXP, PDXP-DT, PDZD2, PDZD4, PDZD7, PEA15, PEA15-AS1,
PEAK1, PEBP1, PEBP4, PEF1, PEG3, PELI1, PELO, PELP1, PELP1-DT, PER1, PER2, PES1, PET117, PEX11A, PEX11B, PEX11G, PEX12, PEX14, PEX16, PEX19, PEX2, PEX3, PEX39, PEX5, PEX5L,
PEX5L-AS2, PEX6, PEX7, PFDN1, PFDN2, PFDN5, PFDN6, PFKFB2, PFKFB4, PFKM, PFKP, PFN2, PGA3, PGA5, PGAM5, PGAP1, PGAP2, PGAP3, PGAP4, PGBD2, PGBD4, PGD, PGGT1B, PGK1, PGK2,
PGLS, PGLS-DT, PGM2L1, PGM5P2, PGP, PGR, PGRMC2, PGS1, PHACTR1, PHACTR4, PHAF1, PHAX, PHC1, PHC2, PHC3, PHF1, PHF12, PHF14, PHF19, PHF2, PHF20, PHF23, PHF5A, PHF8, PHGDH,
PHKA1, PHKA2, PHKB, PHKG2, PHLDA1, PHLDB1, PHLDB3, PHLPP1, PHOSPHO2, PHPT1, PHTF1, PHTF2, PHYH, PHYKPL, PI4K2A, PI4KB, PIAS3, PIAS4, PIBF1, PICALM, PICART1, PICK1, PIERCE1, PIERCE2, PIF1,
PIGA, PIGC, PIGF, PIGG, PIGK, PIGO, PIGO-AS1, PIGP, PIGQ, PIGS, PIGT, PIGW, PIGX, PIH1D1, PIH1D2, PIK3AP1, PIK3C2A, PIK3C2B, PIK3C3, PIK3CB, PIK3IP1, PIK3R1, PIK3R2, PIK3R3, PIK3R4,
PIM1, PIM2, PIMREG, PIN1, PIN4, PINX1, PIP4P1, PIP5K1A, PIP5K1B, PIP5KL1, PIPOX, PISD, PITHD1, PITPNA, PITPNB, PITPNM1, PITX2, PIWIL4, PIWIL4-AS1, PJVK, PKD1, PKD1L2, PKIB, PKIG, PKLR,
PKM, PKN1, PKN2, PKP3, PKP4, PLA2G12A, PLA2G4E, PLA2G6, PLA2R1, PLAC1, PLAC8, PLAC9, PLAG1, PLAGL2, PLAUR, PLBD1, PLCB2, PLCB3, PLCB4, PLCD1, PLCXD1, PLCXD2, PLD1, PLD3, PLEC,
PLEK2, PLEKHA8, PLEKHA8P1, PLEKHB1, PLEKHF2, PLEKHG5, PLEKHH3, PLEKHJ1, PLEKHM1, PLEKHM3, PLEKHO2, PLEKHS1, PLGRKT, PLIN1, PLIN3, PLIN5, PLK1, PLK2, PLK3, PLOD3, PLP1, PLPP5, PLPP6, PLPPR3, PLRG1,
PLS1, PLSCR3, PLTP, PLXDC2, PLXNB1, PLXNB2, PLXNC1, PMAIP1, PMEL, PMF1, PMF1-BGLAP, PMFBP1, PML, PMPCA, PMPCB, PMS1, PMS2, PMS2CL, PNISR, PNKD, PNKP, PNMA1, PNMA5, PNMA6E, PNMA6F,
PNMA8A, PNMA8B, PNMA8C, PNMT, PNN, PNO1, PNP, PNPLA4, PNPLA7, PNPLA8, PNPO, PNPT1, PNRC1, PNRC1-DT, PNRC2, POC1A, POC1B-GALNT4, POC5, PODNL1, POFUT2, POGK, POGLUT1, POLA2, POLD2, POLD3,
POLD4, POLDIP2, POLDIP3, POLE3, POLE4, POLG, POLG-DT, POLG2, POLH, POLI, POLK, POLL, POLM, POLQ, POLR1B, POLR1C, POLR1F, POLR1H, POLR1HASP, POLR2B, POLR2C, POLR2F, POLR2G, POLR2H, POLR2I,
POLR2J3-UPK3BL2, POLR2J4, POLR2K, POLR2L, POLR2M, POLR3B, POLR3C, POLR3D, POLR3F, POLR3G, POLR3GL, POLR3H, POLRMT, POM121, POM121C, POMGNT1, POMGNT2, POMP, POMT1, POMT2, POP1, POP4, POP7, POR, POU2F1,
POU2F2, POU2F3, POU3F2, POU6F1, PPA2, PPAN, PPAN-P2RY11, PPARD, PPARG, PPAT, PPCDC, PPFIA1, PPFIA2, PPFIA3, PPFIBP1, PPFIBP2, PPIA, PPIB, PPIE, PPIEL, PPIH, PPIL3, PPIL4, PPIL6, PPM1A,
PPM1B, PPM1E, PPM1G, PPM1H, PPM1J, PPM1L, PPM1N, PPME1, PPOX, PPP1CB, PPP1CC, PPP1R10, PPP1R11, PPP1R12A, PPP1R12B, PPP1R12C, PPP1R13B, PPP1R14B, PPP1R15A, PPP1R15B, PPP1R16A, PPP1R17, PPP1R18, PPP1R2, PPP1R21,
PPP1R26-AS1, PPP1R2C, PPP1R36, PPP1R37, PPP1R3C, PPP1R3D, PPP1R3E, PPP1R3F, PPP1R42, PPP1R7, PPP1R8, PPP2CA, PPP2R1A, PPP2R1B, PPP2R2A, PPP2R2D, PPP2R3B, PPP2R3C, PPP2R5A, PPP2R5B, PPP2R5C, PPP2R5D, PPP2R5E, PPP3CB-AS1, PPP4R2,
PPP4R3A, PPP4R3B, PPP4R3B-DT, PPP5C, PPP5D1P, PPP6R1, PPP6R3, PPRC1, PPT1, PPT2, PPT2-EGFL8, PPWD1, PQBP1, PRADC1, PRC1, PRCC, PRCP, PRDM1, PRDM10, PRDM10-DT, PRDM11, PRDM4, PRDX1, PRDX5, PREB,
PRECSIT, PRELID2, PRELID3A, PREP, PREPL, PRH1, PRH1-PRR4, PRICKLE3, PRIM1, PRKAB1, PRKAB1-AS1, PRKACA, PRKACB, PRKAG1, PRKAR1A, PRKAR1B, PRKAR2A-AS1, PRKAR2B, PRKCG, PRKCH, PRKCI, PRKCQ, PRKCQ-AS1, PRKCSH, PRKD2,
PRKG1-AS1, PRKN, PRKRA, PRKRIP1, PRMT1, PRMT2IP, PRMT5, PRMT5-DT, PRMT6, PRMT7, PRO1804, PROCA1, PROCR, PRORP, PROSER2-AS1, PROSER3, PROX1, PROX1-AS1, PRP4K, PRPF18, PRPF19, PRPF3, PRPF31, PRPF38B, PRPF39,
PRPF39-DT, PRPF4, PRPF40A, PRPF40B, PRPF8, PRPSAP1, PRR13, PRR14, PRR14L, PRR15, PRR15L, PRR18, PRR29, PRR3, PRR36, PRR4, PRRC1, PRRC2B, PRRG2, PRRG4, PRRT1, PRRT2, PRSS16, PRSS2, PRSS29P,
PRSS3, PRSS30P, PRSS3P1, PRSS54, PRSS8, PRTG, PRUNE1, PRXL2A, PRXL2B, PSAP, PSD, PSENEN, PSG6, PSMA1, PSMA3, PSMA3-AS1, PSMA4, PSMA5, PSMA6, PSMB1, PSMB10, PSMB3, PSMB4, PSMB5, PSMB6,
PSMB7, PSMB9, PSMC1, PSMC2, PSMC3, PSMC3IP, PSMC4, PSMC6, PSMD1, PSMD10, PSMD12, PSMD13, PSMD14, PSMD14-DT, PSMD2, PSMD3, PSMD4, PSMD5, PSMD6, PSMD7, PSMD7-DT, PSMD8, PSMD9, PSME2, PSME3,
PSME3IP1, PSMF1, PSMG1, PSMG3, PSMG3-AS1, PSMG4, PSPC1, PSPH, PSRC1, PSTK, PSTPIP2, PTBP1, PTBP3, PTCD1, PTCD2, PTCD3, PTCH1, PTCH2, PTDSS1, PTDSS2, PTEN, PTER, PTGER4, PTGES3, PTGES3L,
PTGES3L-AARSD1, PTGR1, PTGR2, PTHLH, PTK2, PTK6, PTMA, PTMS, PTP4A2, PTP4A3, PTPA, PTPDC1, PTPN1, PTPN11, PTPN12, PTPN13, PTPN21, PTPN23, PTPN4, PTPRA, PTPRB, PTPRE, PTPRG-AS1, PTPRK, PTPRQ,
PTPRS, PTRH1, PTRH2, PTRHD1, PTS, PTTG1IP, PUDP, PUM1, PUM2, PURA, PURB, PURPL, PUS1, PUS3, PVR, PWP1, PWWP2A, PXN, PXN-AS1, PXYLP1, PYCR2, PYCR3, PYROXD2, PYURF, PYY,
QARS1, QNG1, QPCTL, QRSL1, QSOX2, QTGAL, QTRT1, QTRT2, R3HCC1L, R3HDM1, R3HDM2, R3HDM4, R3HDML-AS1, RAB10, RAB11A, RAB11B, RAB11B-AS1, RAB11FIP1, RAB11FIP2, RAB11FIP4, RAB13, RAB14, RAB1A, RAB21, RAB22A,
RAB23, RAB25, RAB27B, RAB28, RAB2A, RAB2B, RAB30, RAB30-DT, RAB36, RAB37, RAB3D, RAB3GAP2, RAB3IP, RAB3IP-DT, RAB40A, RAB40B, RAB40C, RAB4A, RAB4A-AS1, RAB4B, RAB5A, RAB5B, RAB5IF, RAB7A, RAB8A,
RABEP1, RABEP2, RABEPK, RABGAP1L, RABGAP1L-AS1, RABGAP1L-DT, RABGEF1, RABGEF1P2, RABGGTB, RABIF, RABL2A, RABL2B, RABL6, RACGAP1, RACK1, RAD1, RAD17, RAD21, RAD23A, RAD23B, RAD50, RAD51, RAD51-AS1, RAD51C, RAD51D,
RAD52, RAD54B, RAD54L, RAD9A, RAD9B, RADIL, RADX, RAE1, RAF1, RAG1, RAG2, RAI14, RALB, RALBP1, RALGAPA1, RALY, RAMAC, RAN, RANBP1, RANBP10, RANBP2, RANBP6, RAP1B, RAP1GAP, RAP2A,
RAP2C-AS1, RAPGEF1, RAPGEF2, RAPGEF3, RAPGEF4, RAPGEF6, RAPGEFL1, RARA, RARS1, RARS2, RASA1, RASA4, RASAL1, RASAL2, RASAL2-AS1, RASGEF1B, RASGEF1C, RASGRP2, RASIP1, RASL11A, RASSF1, RASSF10, RASSF2, RASSF4, RASSF7,
RBAK, RBAK-RBAKDN, RBBP4, RBBP5, RBBP6, RBBP7, RBBP8, RBBP9, RBCK1, RBFA, RBFOX1, RBFOX2, RBKS, RBL2, RBM10, RBM12, RBM12B, RBM12B-DT, RBM14, RBM14-RBM4, RBM15, RBM15-AS1, RBM18, RBM20, RBM23,
RBM24, RBM25, RBM26, RBM28, RBM3, RBM34, RBM39, RBM4, RBM41, RBM42, RBM45, RBM4B, RBM5, RBM6, RBM7, RBM8A, RBMS1, RBMX, RBMY2JP, RBP5, RBPJ, RBSN, RC3H1, RC3H1-DT, RC3H2
